Organism: Mus musculus
Source: miEAA, miRWalk GO mature

microRNAs (6):
- mmu-mir-100
- mmu-miR-124-3p
- mmu-miR-136-5p
- mmu-miR-140-5p
- mmu-miR-181a-5p
- mmu-miR-324-3p

microRNA set: GO0006302 double strand break repair
